Organism: Danio rerio
Source: Gene Ontology annotations
Aspect: molecular function
Evidence codes: IBA biological aspect of ancestor; IDA direct assay; IEA electronic annotation; IPI physical interaction

Genes annotated directly (5):
- oxtra (oxytocin receptor a): enables, IDA PMID:32214126; IEA
- gcgrb (glucagon receptor b): enables, IPI with gcga (has input gcga) PMID:26446275; IPI with gcgb (has input gcgb) PMID:26446275; IDA PMID:27930690; IPI with gcga (has input gcga) PMID:27930690; 1 more
- gcgra (glucagon receptor a): enables, IPI with gcga (has input gcga) PMID:26446275; IPI with gcgb (has input gcgb) PMID:26446275
- mrap (melanocortin 2 receptor accessory protein): enables, IPI with UniProtKB:P01189 PMID:26752246
- oxtrb (oxytocin receptor b): enables, IDA PMID:32214126; IEA

Genes annotated directly: enables, IBA (5):
- crhr2
- mc3r (melanocortin 3 receptor)
- npr2
- npr3
- slc40a1 (solute carrier family 40 member 1)

Further genes annotated to more specific terms (1):
crhr1

GO term: peptide hormone binding
Binding to a peptide with hormonal activity in animals.
Identifier: GO:0017046
Synonyms: polypeptide hormone binding
Parent terms: is a hormone binding
Child terms with annotated genes: corticotropin-releasing hormone binding (1)
